Organism: Mus musculus
Source: miEAA, miRWalk GO mature

microRNAs (15):
mmu-let-7b-5p, mmu-miR-103-3p, mmu-miR-107-3p, mmu-miR-124-3p, mmu-miR-15a-5p, mmu-miR-17-5p, mmu-miR-190a-5p, mmu-miR-19b-3p, mmu-miR-297a-5p, mmu-miR-29a-3p, mmu-miR-29b-3p, mmu-miR-29c-3p, mmu-miR-301b-3p, mmu-miR-324-3p, mmu-miR-340-5p

microRNA set: GO0002080 acrosomal membrane
